Organism: Homo sapiens
Source: Enrichr library Rummagene signatures
Set type: gene sets mined from supplementary tables of open-access papers
Resource: https://rummagene.com/

Labelled up (10):
AEBP1, CDKN2A, COL8A1, FBLN2, LBP, LOXL1, LRRC8A, PCDH9, RFLNA, STRA6

Set: PMC4264052-mmc3.xls-UP In organoids-Unnamed 16
Study: PMC4264052
